Organism: Arabidopsis thaliana
Source: Gene Ontology annotations
Aspect: biological process
Further genes annotated only to more specific terms: 1695
Evidence codes: IMP mutant phenotype

Genes annotated directly (1):
- MS1 (RING/FYVE/PHD zinc finger superfamily protein): involved in, IMP PMID:18032630

GO term: reproductive process
A biological process that directly contributes to the process of producing new individuals by one or two organisms. The new individuals inherit some proportion of their genetic material from the parent or parents.
Identifier: GO:0022414
Parent terms: is a biological_process
Child terms with annotated genes: developmental process involved in reproduction (1432); fertilization (96); pollination (313); sexual reproduction (306); multicellular organismal reproductive process (195); meiotic cell cycle (172); meiotic cell cycle process (157)
